microRNA: mmu-miR-142a-3p
Species: Mus musculus
Database: DIANA-TarBase v9

Targets supported by HITS-CLIP (430):
2700049A03Rik, 2810408A11Rik, Abcf2, Abracl, Acap1, Acsl4, Adam10, Adam17, Adamts6, Afg2a, Agl, Ago3, Ahcyl1, Akap9, Akirin2, Akt3, Alcam, Ammecr1, Anapc2, Anapc4, Ankhd1, Ankrd17, Ankrd44, Ap3s2, Ap4b1,
Apc, Apex1, Arhgap10, Arhgap12, Arhgap5, Arhgdib, Arhgef3, Arid1a, Arid5b, Arl14ep, Arl15, Ash1l, Atad2b, Atf2, Atf6, Atf7, Atf7ip, Atg7, Atm, Atp2b1, Atp6v1c1, Atxn1l, Atxn2l, Atxn7, B230219D22Rik,
B9d1, Bach2, Bag6, Baz1a, Bbs5, Blm, Bmal1, Bmpr2, Bod1l, Braf, Brd10, Brd4, Btbd7, Btbd8, C2cd5, C9orf72, Camk2d, Camsap2, Carmil1, Casp2, Cbfb, Cbx2, Ccar1, Ccdc18, Ccdc6,
Ccnj, Ccnt2, Ccz1, Cd200, Cdip1, Cdk16, Cep170, Cep55, Cfl2, Cggbp1, Chmp2b, Ckap5, Cldn12, Cldnd1, Clock, Clta, Cmtm4, Cnot1, Colgalt1, Copg1, Cops3, Cp, Cplane1, Crlf3, Cul4a,
Cul4b, Daam1, Dcun1d4, Ddb1, Ddx3y, Ddx6, Dip2b, Dlgap5, Dmtf1, Dnajb2, Dnmt3a, Dsel, Dusp5, Dync2h1, E2f3, Ech1, Edem3, Eef2k, Eif4g3, Elf1, Emb, Eprs1, Ercc2, Esyt2, Evi5,
Fam111a, Fam114a1, Fam193a, Fam53b, Fhip2a, Filip1l, Firrm, Fkbp1a, Fndc3a, Fnip2, Fnta, Foxm1, Foxo3, Foxp1, Fubp1, Furin, Fyco1, G6pc3, Gars1, Gbf1, Gbp3, Gemin5, Glcci1, Gnb1, Golt1b,
Gpam, Gpatch11, Grina, Gtpbp4, Hbp1, Hcfc2, Hdac7, Hectd1, Hectd2, Hectd4, Hells, Hgs, Hip1, Hip1r, Hipk1, Hspa4l, Huwe1, Ift140, Igtp, Il4ra, Il6st, Insig2, Ints6, Ip6k1, Ip6k2,
Irf1, Itch, Itga5, Kbtbd4, Kbtbd8, Kctd14, Kdelr2, Kdm3b, Kif20b, Kif2a, Klhl15, Kmt2d, Kpna1, Krit1, Ktn1, Lcorl, Lmbrd2, Lnpep, Lrrc59, Lsm14b, Lztr1, Macroh2a1, Map3k11, Map3k2, Map3k5,
Map4k3, Marcks, Marf1, Mark3, Mbnl2, Mboat1, Mcm8, Mdh1, Med12, Med23, Mical1, Mis18bp1, Mlh3, Mmgt1, Mob1a, Morf4l2, Mrps22, Ms4a4b, Myo6, Mysm1, N4bp2, Naa35, Nck1, Nckap1, Ncoa2,
Ncoa6, Ndufab1, Ndufv2, Nfat5, Nfe2l2, Nmd3, Npat, Nr3c1, Nr4a3, Nsd1, Nucb1, Nup153, Nup98, Obi1, Orc3, Otc, Oxr1, Paip1, Palld, Park7, Pcgf3, Pcnx3, Pde12, Pds5b, Peli1,
Pfkfb1, Pglyrp1, Phf6, Phtf2, Pigu, Pik3r5, Pikfyve, Pim2, Plagl1, Plcd1, Plxna3, Plxnb2, Pmpcb, Pogz, Polr1d, Ppa2, Ppp4r3a, Prdx4, Prkdc, Prpf39, Prpf40a, Psmc1, Psmd1, Psmd11, Psmd12,
Psme4, Ptbp3, Ptpn23, Ptpn4, R3hdm2, Rab11b, Rab12, Rab14, Rab1a, Rab3a, Rab3ip, Rabep1, Rabl6, Rad54b, Rbl1, Rbm27, Rbm47, Rc3h1, Rcbtb2, Relch, Rexo2, Rictor, Rlim, Rnf130, Rnf181,
Ror1, Rsbn1, Rtn4, Runx1, Rybp, S1pr2, Sack1d, Samd4b, Sbno1, Scaf11, Scaf4, Scfd1, Sdad1, Sec24a, Sec24c, Senp2, Sepsecs, Serac1, Sesn1, Sf3b1, Sfr1, Sgms1, Sh2b1, Sh3bgrl3, Sh3glb1,
Sik1, Skic3, Skp1, Skp2, Slc20a1, Slc23a2, Slc25a46, Slc30a1, Slc38a4, Slc49a4, Slc50a1, Slirp, Smg6, Snx13, Socs4, Socs6, Spcs3, Spin1, Spred1, Spred2, Sptbn1, Src, Srcap, Srpk2, St3gal6,
Stau1, Stim2, Strn3, Sucla2, Suz12, Sypl1, Szt2, Tab2, Tab3, Tacc2, Taf4b, Taok1, Taok3, Tasor2, Tbl1xr1, Tent5a, Tex2, Tfg, Tgfbr1, Tgfbr2, Tgif1, Tgs1, Tm9sf1, Tmem150a, Tmem19,
Tmem214, Tmem60, Tmem64, Tmf1, Tnfsf11, Tnks2, Top2a, Topors, Tox, Trappc8, Trim33, Trmt6, Trp53, Tspan5, Tspyl1, Twf1, U2surp, Uba2, Ube2a, Ube2w, Ube2z, Ube3a, Ubr5, Ufsp2, Uqcrb,
Usp5, Vapa, Vps13b, Wac, Wdr37, Wdr7, Wiz, Zbtb18, Zbtb20, Zbtb35, Zbtb37, Zbtb41, Zeb2, Zfp236, Zfp280c, Zfp445, Zfp467, Zfp52, Zfp609, Zfp644, Zfp708, Zfp719, Zfp827, Zfp943, Zfp955b,
Zfp961, Zfr, Zkscan1, Znrf3, Zranb3

Targets supported by HITS-CLIP, qCLASH (58):
- Mrpl28 (mitochondrial ribosomal protein L28)
- Ipo7 (importin 7)
- Eif3c (eukaryotic translation initiation factor 3, subunit C)
- Trap1 (TNF receptor-associated protein 1)
- Kdm7a (lysine (K)-specific demethylase 7A)
- Aatf (apoptosis antagonizing transcription factor)
- Itpkb (inositol 1,4,5-trisphosphate 3-kinase B)
- Rfc1 (replication factor C (activator 1) 1)
- Pip4p1 (phosphatidylinositol-4,5-bisphosphate 4-phosphatase 1)
- Cdkn1b (cyclin dependent kinase inhibitor 1B)
- Baz2a (bromodomain adjacent to zinc finger domain, 2A)
- Rtraf (RNA transcription, translation and transport factor)
- Thoc2 (THO complex 2)
- Tnrc6a (trinucleotide repeat containing 6a)
- Rock2 (Rho-associated coiled-coil containing protein kinase 2)
- Nucks1 (nuclear casein kinase and cyclin-dependent kinase substrate 1)
- Kat7 (K(lysine) acetyltransferase 7)
- Bltp1 (bridge-like lipid transfer protein family member 1)
- Kdm6a (lysine (K)-specific demethylase 6A)
- Otud4 (OTU domain containing 4)
- Msi2 (musashi RNA-binding protein 2)
- Rpn1 (ribophorin I)
- Tm9sf2 (transmembrane 9 superfamily member 2)
- Ss18 (SS18, subunit of BAF chromatin remodeling complex)
- Tiparp (TCDD-inducible poly(ADP-ribose) polymerase)
- Vps13c (vacuolar protein sorting 13C)
- Mob1b (MOB kinase activator 1B)
- Mtor (mechanistic target of rapamycin kinase)
- Itgav (integrin alpha V)
- Pkn2 (protein kinase N2)
- Esf1 (ESF1 nucleolar pre-rRNA processing protein homolog)
- Tmem59 (transmembrane protein 59)
- Top1 (topoisomerase (DNA) I)
- Stx12 (syntaxin 12)
- Appl2 (adaptor protein, phosphotyrosine interaction, PH domain and leucine zipper containing 2)
- Rest (RE1-silencing transcription factor)
- Trib1 (tribbles pseudokinase 1)
- Fam8a1 (family with sequence similarity 8, member A1)
- Picalm (phosphatidylinositol binding clathrin assembly protein)
- Mlxip (MLX interacting protein)
- Suco (SUN domain containing ossification factor)
- Fam120a (family with sequence similarity 120, member A)
- Emc8 (ER membrane protein complex subunit 8)
- Exo1 (exonuclease 1)
- Rhoq (ras homolog family member Q)
- Wasl (WASP like actin nucleation promoting factor)
- Kif5b (kinesin family member 5B)
- Nol8 (nucleolar protein 8)
- Mdn1 (midasin AAA ATPase 1)
- Acbd5 (acyl-Coenzyme A binding domain containing 5)
- Crk (Crk proto-oncogene, adaptor protein)
- Lrrc1 (leucine rich repeat containing 1)
- mt-Cytb (cytochrome b, mitochondrial)
- Psip1 (PC4 and SFRS1 interacting protein 1)
- Epc2 (enhancer of polycomb homolog 2)
- Cct5 (chaperonin containing TCP1 subunit 5)
- Yrdc (yrdC domain containing (E.coli))
- Phf12 (PHD finger protein 12)

Targets supported by qCLASH (422):
Nup50 Ccp110 Tmem38b Chic1 Or6c6c Cisd1 Gmps Egr1 Scd2 Phip Snx30 Vezt Cdc16 Larp1 Rpl30 Rpl7 H4c8 Pcnt Ilf2 Setd7 Polr2j Txnip Usp3 Atp5f1e Hnrnpa1
Ap1ar Itpkc Fam186a Rnf168 Brd8 Srsf9 Or5w19 Ptprc Capza1 Mki67 Atp5po Zfp33b Virma Khnyn Aldh6a1 Vcpip1 Cdkn2aip Myo1c Rsl1d1 Itprid2 Ccdc50 H1f4 Pou2af1 Phaf1 Rpl18a
Irf2bp2 Atp5if1 Rack1 Rpl39 Nsa2 Cdc123 Gm42688 Pggt1b Clptm1 Tmem161b Srrm2 Nasp Arfgef1 Ago2 St13 Foxk1 Tasor Wnk1 Slc38a2 Cxcl1 Mdc1 Birc5 Gpatch8 Usp14 Kif13b
Nars1 Dtl Slc12a6 Nufip1 Pds5a Wipi2 Slc24a3 Rab40c Hnrnpu Nit2 Clybl Atg4b Nedd4 Eps15 Tmem87b Zfp142 Btg2 Zfp281 Chst7 Tmem254 Iws1 Cmtm7 Npm1 Eea1 Zfp120
Setdb1 Atp6v0a1 Pkhd1 Msl2 Jmjd1c Qars1 Hsp90b1 Dhx16 Smurf2 Nopchap1 Gtf3c4 Plxnd1 Miso1 Tsen34 Hapstr1 Eif3a Agpat5 Chac1 Nop58 Ybx1 Ppp4r1 Wbp1l Acbd6 Lrrc58 Ulk1
Rpl37 Exoc4 Irf9 Slk Smarca5 Hspa9 Rheb Atp5f1a Rint1 Fcho2 Gna11 Eri1 Gabarap Cul3 Cltc Nbeal1 Ddx5 Bpnt2 Nucleolin Tmem115 Rras2 Sos1 Siah2 Pou2f1 Ptpn6
Zfp367 Cd83 Mnt Atp2a2 Baz1b Stub1 Ptbp1 Sez6l Dyrk2 Copb2 Arglu1 Cluh Os9 Bdp1 mt-Atp6 Tardbp Trrap Ythdf3 Senp6 Ppp1r15b Ergic3 Xpo5 Slc3a2 Snrnp200 Alg9
Ccdc93 Fastk Ddx18 Fbxo28 Mtmr9 Sltm Gtf3c1 mt-Atp8 Mtrex Rpl24 Ddx1 Tmem177 Akap8l Wdr75 Atad2 Snx3 Mocos Zfp36l2 Rev3l Kat6a Vps9d1 Gng5 2010315B03Rik Ercc6l Smg1
Dynlt1b Fmr1 Fam91a1 Pelp1 Rps25 Mtf2 Arpc2 Mtfr2 Anp32e Pes1 Slc38a10 Gnl3 Zfp212 Creb3l2 Agfg1 Bcas2 Gm8229 Il9r Camsap1 Dcaf10 Hmox1 Trim44 Urb2 Rrm1 Rps23
Atg16l1 Anln Nxf1 Cct6a Lpgat1 Tcf25 Laptm4a Cd69 Pgpep1 Rpl14 Gm42878 Vps26c Nufip2 Prickle2 Smc4 Mybl1 Fbxo11 Tars1 Slc25a5 Zfyve26 Galc Eef2 Brox Rpl23a Tm9sf3
Ppp1r7 Gigyf1 Slc25a34 Cacybp Tedc1 Ranbp6 Ints8 Tdg Midn Smc3 Ncln Dynlrb1 Lrp11 Ctso Hmg20b Chpf2 Ep300 Cdc34 Crls1 Cop1 Med19 Eif4g1 Supt16 Cdc25a Rasa1
Nova1 Rab10 Gmfb Slc4a7 Cct2 mt-Co1 Piezo1 Smc1a Cdc37 Jmy Rpl13 Gfm1 H2bc8 Dhx15 Top2b Zbed6 Rpl28 Smarcc1 Dmxl1 Bptf Cit Gxylt1 Eif2s2 Dek Cyp51
Vps37a Rapgef6 Ltn1 Ube2r2 Alg11 Rnf225 Mtmr2 Zfp960 Tlr12 Sppl2a Mia3 Ankrd49 Zfp418 Cep192 Naa25 Safb Pfn1 Purb Zfp654 Rps29 Ddx10 Mrto4 Vps26a Zfp97 Med13l
Erlin1 Plxna1 Ubr3 Chd4 Psmd5 Ehbp1l1 Ubp1 Clptm1l Dock2 Zc3h14 Gtf2a1 Tram2 Tmem245 Fads1 Cops2 Stmp1 Hspa5 Rapgef1 Cbl Anapc1 Eef1b2 Taf1d Arnt Herpud1 Plekha3
Hibadh Rpl4 Usp25 Ap3d1 Tpt1 Setd2 Stoml2 Serinc1 Metap2 Mapk14 Rps8 Rpl13a Mbd2 Sp3 Kdm2a Ppp2r2d Zfp846 H2-T27 Med13 Rps27rt Slf2 Topbp1 Hnrnpr Zmynd8 Snx27
Eef1g Zswim8 Zc3h15 Mfsd2a Prpf38b mt-Nd6 Gys1 Maml1 Ier5 Zfp709 Sf3b2 Rps6 Sel1l mt-Co2 Med6 Cdc5l Trpm7 Dnajc18 Spg11 Blnk Zfp703 Ptma Neto1 Zfp932 Hmmr
Tm2d2 Slc25a25 Cyb5b Nfx1 Grk1 Phf10 Rps3a1 Morf4l1 Slit3 Sfswap Kpna2rt Tsn Nub1 Zfp513 Rsf1 mt-Nd1 Ric1 Dnajc7 Qser1 Gcc2 Dipk2a mt-Nd4
